Set: CDK5
Organism: Homo sapiens
Source: Harmonizome dataset KEA Substrates of Kinases
Set type: kinase
Association: substrate-kinase associations from low-throughput or high-throughput phosphoproteomics data
Measurement: association by data aggregation
cyclin-dependent kinase 5. This gene encodes a proline-directed serine/threonine kinase that is a member of the cyclin-dependent kinase family of proteins. Unlike other members of the family, the protein encoded by this gene does not directly control cell cycle regulation. Instead the protein, which is predominantly expressed at high levels in mammalian postmitotic central nervous system neurons, functions in diverse processes such as synaptic plasticity and neuronal migration through phosphorylation of proteins required for cytoskeletal organization, endocytosis and exocytosis, and apoptosis. In humans, an allelic variant of the gene that results in undetectable levels of the protein has been associated with lethal autosomal recessive lissencephaly-7. Alternative splicing results in multiple transcript variants. [provided by RefSeq, May 2015] (NCBI Entrez Gene Database, 1020)
Link: http://www.ncbi.nlm.nih.gov/gene/1020

Genes (103):
PLD2, CDKN1B, NOL4L, APEX1, EPRS1, HTRA2, NEFM, DPYSL3, KALRN, TH, CRMP1, STXBP2, DNM1, RHOQ, PXN, RASGRF2, NEFL, PPP1R9B, SNX33, MYC, NFAT5, PMAIP1, TPPP, PPARG, PRDX2,
PPP1R2, ADRB2, RASGRF1, CTNNB1, CDK5R1, TP53, PPP1R1A, STX3, AR, PAK1, NTRK2, AXIN1, PSEN1, DNMT1, SYN1, DPYSL2, CLOCK, PTK2, GRIN2A, DCX, APP, SEPTIN5, MEF2D, NR3C1, CHN1,
PRKN, NOS3, RB1, DIXDC1, AMPH, EZR, MEF2A, STK24, HTT, CTNND2, LMTK1, STMN1, CDK16, PPP1R1B, AGAP2, SRC, DNM1L, DBN1, WASF1, FYN, SUDS3, ACIN1, ATM, STXBP1, LMTK2,
ABL1, SH3GLB1, MAPK10, CASK, ESYT1, PTPN2, NEFH, MAP2K1, ERBB3, BCL2, CDK5, SIPA1L1, PIP5K1C, PPP1CA, STAT3, TLN1, VIM, MAPT, NDEL1, CDK5R2, DAB1, PIK3C3, DRD2, NES, ADD2,
FZR1, CACNA1C, CORO1A
